Organism: Homo sapiens
Source: MSigDB 2026.2.Hs, GO biological process

Members (18):
DNAJC9, TOR1AIP1, FGF10, ATP2A1, DNAJC24, HNRNPU, DNAJB2, TOR1AIP2, AHSA1, GABARAPL2, TNNT3, PLSCR1, SSBP1, TNNT2, DNAJB11, SETMAR, RGN, CHTOP

Gene list: GOBP_POSITIVE_REGULATION_OF_ATP_DEPENDENT_ACTIVITY
positive regulation of ATP-dependent activity
Exact source: GO:0032781
